Organism: Homo sapiens
Source: Enrichr library PFOCR Pathways 2023
Set type: genes read from a pathway figure of a published paper
Resource: https://pfocr.wikipathways.org/

Genes (9):
- BCL2 (BCL2 apoptosis regulator)
- BCR (BCR activator of RhoGEF and GTPase)
- CD38 (CD38 molecule)
- CTLA4 (cytotoxic T-lymphocyte associated protein 4)
- MYC (MYC proto-oncogene, bHLH transcription factor)
- NFATC2 (nuclear factor of activated T cells 2)
- STAT1 (signal transducer and activator of transcription 1)
- VAV3 (vav guanine nucleotide exchange factor 3)
- ZAP70 (zeta chain of T cell receptor associated protein kinase 70)

Set: PMC3731360 F6
Study: PMC3731360
